combined oxidative phosphorylation deficiency 2
Mus musculus, Alliance of Genome Resources disease annotations

A combined oxidative phosphorylation deficiency that has material basis in homozygous or compound heterozygous mutation in the MRPS16 gene on chromosome 10q22.2.

Identifier: DOID:0111483
Synonyms: agenesis of corpus callosum with dysmorphism and fatal lactic acidosis; COMBINED OXIDATIVE PHOSPHORYLATION DEFECT TYPE 2; COXPD2; MRPS16-RELATED CONDITION
Parent terms: is a autosomal recessive disease; is a combined oxidative phosphorylation deficiency; is a lactic acidosis; is a Agenesis of Corpus Callosum; is a Craniofacial Abnormalities
Evidence codes: IEA electronic annotation

Associated genes (1):
- Mrps16 (mitochondrial ribosomal protein S16): implicated via orthology, IEA based on MRPS16 (Hsa)
